microRNA set: 2-hydroxyglutarate dehydrogenase activity (GO:0047545)
Species: Homo sapiens
Database: miEAA, GO Annotations indirect mature

microRNAs (93):
- hsa-miR-101-3p
- hsa-miR-103a-3p
- hsa-miR-105-5p
- hsa-miR-107
- hsa-miR-1224-3p
- hsa-miR-1225-5p
- hsa-miR-1229-5p
- hsa-miR-1247-3p
- hsa-miR-1251-5p
- hsa-miR-126-3p
- hsa-miR-126-5p
- hsa-miR-1260a
- hsa-miR-1260b
- hsa-miR-1277-5p
- hsa-miR-1295b-5p
- hsa-miR-1306-5p
- hsa-miR-155-5p
- hsa-miR-15a-5p
- hsa-miR-15b-5p
- hsa-miR-16-5p
- hsa-miR-1827
- hsa-miR-190a-3p
- hsa-miR-1910-3p
- hsa-miR-1912-3p
- hsa-miR-192-5p
- hsa-miR-195-5p
- hsa-miR-202-5p
- hsa-miR-20a-5p
- hsa-miR-2114-5p
- hsa-miR-215-5p
- hsa-miR-216a-5p
- hsa-miR-2467-3p
- hsa-miR-3130-5p
- hsa-miR-3189-3p
- hsa-miR-337-3p
- hsa-miR-340-3p
- hsa-miR-3612
- hsa-miR-3652
- hsa-miR-370-5p
- hsa-miR-377-5p
- hsa-miR-424-5p
- hsa-miR-4255
- hsa-miR-4257
- hsa-miR-4326
- hsa-miR-4430
- hsa-miR-4433a-5p
- hsa-miR-4482-5p
- hsa-miR-4505
- hsa-miR-4506
- hsa-miR-4524a-5p
- hsa-miR-4524b-5p
- hsa-miR-455-3p
- hsa-miR-4684-5p
- hsa-miR-4709-5p
- hsa-miR-4711-3p
- hsa-miR-4762-5p
- hsa-miR-4780
- hsa-miR-4795-3p
- hsa-miR-487b-3p
- hsa-miR-497-5p
- hsa-miR-5011-5p
- hsa-miR-503-3p
- hsa-miR-503-5p
- hsa-miR-511-5p
- hsa-miR-517-5p
- hsa-miR-5187-5p
- hsa-miR-548az-5p
- hsa-miR-548n
- hsa-miR-548t-5p
- hsa-miR-5588-3p
- hsa-miR-5589-5p
- hsa-miR-5787
- hsa-miR-582-5p
- hsa-miR-6083
- hsa-miR-6086
- hsa-miR-623
- hsa-miR-646
- hsa-miR-6499-3p
- hsa-miR-650
- hsa-miR-6511a-5p
- hsa-miR-6516-5p
- hsa-miR-6728-5p
- hsa-miR-6736-3p
- hsa-miR-6780b-3p
- hsa-miR-6787-3p
- hsa-miR-6807-5p
- hsa-miR-6827-3p
- hsa-miR-6830-3p
- hsa-miR-6838-5p
- hsa-miR-6842-3p
- hsa-miR-7853-5p
- hsa-miR-889-5p
- hsa-miR-942-5p
